# Beta-thalassemia

Organism: Homo sapiens
Source: Enrichr library Rare Diseases AutoRIF ARCHS4 Predictions
Set type: genes associated with a disease
Resource: https://amp.pharm.mssm.edu/geneshot/

Genes (200):
ABCA7, ABCD1, ACAA1, ACSL1, ADAM8, ALB, ANXA11, AP5B1, APOBR, APOC1, APOC4-APOC2, ARAP1, ARG1, ARHGAP27, ARHGAP30, ARHGAP4, ARHGAP45, ARHGEF1, ARHGEF2, ARPC1B, ARRB2, ARSA, ASGR2, BCL3, BLVRB,
C1QC, C1RL, C2, C4A, C8A, CD14, CD4, CD68, CEBPB, CFB, CLCN7, CORO1A, CORO7, CPB2, CREG1, CRTC2, CSK, CTDSP1, CTSD, CTSH, CTSZ, CYBA, CYP27A1, CYP4F3, CYTH1,
CYTH4, DNM2, DOK3, EFHD2, EHBP1L1, EHD1, ELF4, ELL, EML3, F2, FBRS, FCGRT, FERMT3, FMNL1, FTCD, FURIN, GAK, GLYCTK, GMIP, GNAI2, GPSM3, GRINA, GRK2, GRK6, GRN,
GYPC, HCK, HCLS1, HLA-A, HLA-E, HPS1, IKBKG, IL10RA, IL4R, IRF5, ISY1-RAB43, ITGAX, ITIH1, ITIH4, KHNYN, KLF13, LAPTM5, LGALS9, LILRB2, LILRB3, LITAF, LRCH4, LRG1, LRP10, LSP1,
MAN2B1, MAP2K3, MAP3K11, MAPKAPK2, MAT1A, MED25, MGAT1, MOB3C, MOGS, MYO1G, MYO9B, NADK, NBEAL2, NCF1, NCF1B, NCF1C, NCF2, NCF4, NCKAP1L, NFKB2, NINJ1, NPL, NRROS, NUCB1, OGFR,
OSCAR, PARP10, PCK2, PIK3AP1, PIK3R5, PILRA, PIM1, PLCB2, PLEKHO2, PNPLA6, PPM1M, PPP1R18, PPP6R1, PRKCD, PROC, PSAP, PTPN6, R3HDM4, RAB5C, RAPGEF1, RELB, RHOG, RILP, RIN3, RP5-966M1.6,
RPS6KA1, RXRA, SBNO2, SECTM1, SERPINA1, SERPINF2, SH3BP1, SHKBP1, SIGLEC1, SIGLEC9, SIPA1, SLC15A3, SLC66A2, SMAP2, SPI1, SQOR, STAT5A, STAT6, STK40, STX11, STXBP2, SUN2, TAP1, TBC1D2B, TCIRG1,
TGFB1, THEMIS2, TICAM1, TLN1, TMBIM1, TMC6, TMEM127, TNFRSF14, TNFRSF1A, TNFRSF1B, TNIP1, TOM1, TPP1, TRAPPC14, TRIM25, TYK2, TYMP, UNC13D, UNC93B1, USF2, VASP, VSIR, WAS, WDR81, WDTC1
